Phenotype: sister chromatid cohesion
Species: Danio rerio
Database: ZFIN single-gene phenotypes, by affected structure or process
Description: The cell cycle process in which the sister chromatids of a replicated chromosome become tethered to each other.
Identifier: GO:0007062
Synonyms: cohesion-mediated DNA tethering
Parent terms: is a cell cycle process; is a chromosome organization
Child terms with annotated genes: mitotic sister chromatid cohesion (2); meiotic sister chromatid cohesion (2)
Aspect: biological process

Genes whose perturbation gives this phenotype (1):
- esco2 (establishment of sister chromatid cohesion N-acetyltransferase 2): (decreased process quality) esco2<uab1/uab1> ZDB-PUB-150606-7; (decreased process quality) esco2<hi2865Tg/hi2865Tg> ZDB-PUB-150606-7

Further genes annotated to more specific terms (4):
smc3, rad21a, spo11, birc5b
